Organism: Rattus norvegicus
Source: Gene Ontology annotations
Aspect: biological process
Evidence codes: IBA biological aspect of ancestor; IMP mutant phenotype; ISO sequence orthology

Genes annotated directly (3):
- Mark2 (microtubule affinity regulating kinase 2): involved in, IMP (occurs in hippocampal neuron; results in development of axon) PMID:16717194
- Parva (parvin, alpha): involved in, IBA
- Parvb (parvin, beta): involved in, IBA; ISO

GO term: establishment or maintenance of cell polarity regulating cell shape
Any cellular process that results in the specification, formation or maintenance of a polarized intracellular organization or cell growth patterns that regulate the shape of a cell.
Identifier: GO:0071963
Parent terms: is a establishment or maintenance of cell polarity; is a regulation of cell shape
